microRNA set: MLLT10
Species: Homo sapiens
Database: miEAA, NPInter mature

microRNAs (140):
- hsa-miR-141-3p
- hsa-miR-548v
- hsa-miR-3151-5p
- hsa-miR-1267
- hsa-miR-454-3p
- hsa-miR-4267
- hsa-miR-224-3p
- hsa-miR-2276-3p
- hsa-miR-1294
- hsa-miR-587
- hsa-miR-513b-5p
- hsa-miR-509-3p
- hsa-miR-647
- hsa-miR-625-3p
- hsa-miR-346
- hsa-miR-432-3p
- hsa-miR-1279
- hsa-miR-4318
- hsa-miR-4312
- hsa-miR-1253
- hsa-miR-1225-3p
- hsa-miR-555
- hsa-miR-107
- hsa-miR-4458
- hsa-miR-32-3p
- hsa-miR-3190-5p
- hsa-miR-376a-5p
- hsa-miR-4324
- hsa-miR-130b-3p
- hsa-miR-19a-3p
- hsa-miR-550a-5p
- hsa-miR-362-3p
- hsa-miR-510-5p
- hsa-miR-2116-3p
- hsa-miR-330-3p
- hsa-miR-1236-3p
- hsa-miR-509-3-5p
- hsa-miR-1200
- hsa-miR-10b-3p
- hsa-miR-103a-2-5p
- hsa-miR-1275
- hsa-miR-125a-3p
- hsa-miR-23b-3p
- hsa-miR-130a-3p
- hsa-miR-548a-3p
- hsa-miR-766-3p
- hsa-miR-4500
- hsa-miR-302c-3p
- hsa-miR-1264
- hsa-miR-377-3p
- hsa-miR-3128
- hsa-miR-92a-1-5p
- hsa-miR-200c-3p
- hsa-miR-548g-3p
- hsa-miR-520a-3p
- hsa-miR-499a-3p
- hsa-miR-543
- hsa-miR-22-3p
- hsa-miR-892a
- hsa-miR-219a-1-3p
- hsa-miR-3133
- hsa-miR-508-3p
- hsa-miR-1193
- hsa-miR-429
- hsa-miR-301a-3p
- hsa-miR-23a-3p
- hsa-miR-205-3p
- hsa-miR-106a-3p
- hsa-miR-431-3p
- hsa-miR-3666
- hsa-miR-544b
- hsa-miR-638
- hsa-miR-502-3p
- hsa-miR-548f-3p
- hsa-miR-4295
- hsa-miR-1914-3p
- hsa-miR-323b-3p
- hsa-miR-128-3p
- hsa-miR-616-3p
- hsa-miR-33a-3p
- hsa-miR-665
- hsa-miR-497-3p
- hsa-miR-302b-3p
- hsa-miR-202-3p
- hsa-miR-1205
- hsa-miR-298
- hsa-miR-19b-1-5p
- hsa-miR-655-3p
- hsa-miR-329-3p
- hsa-miR-494-3p
- hsa-miR-489-3p
- hsa-miR-148a-3p
- hsa-miR-4253
- hsa-miR-221-3p
- hsa-miR-3143
- hsa-miR-409-3p
- hsa-miR-30a-3p
- hsa-miR-193a-3p
- hsa-miR-4277
- hsa-miR-301b-3p
- hsa-miR-302d-3p
- hsa-miR-548b-3p
- hsa-miR-25-3p
- hsa-miR-539-5p
- hsa-miR-216a-3p
- hsa-miR-4301
- hsa-miR-1207-3p
- hsa-miR-143-3p
- hsa-miR-30d-3p
- hsa-miR-1272
- hsa-miR-3065-3p
- hsa-miR-603
- hsa-miR-1976
- hsa-miR-610
- hsa-miR-185-3p
- hsa-miR-302a-3p
- hsa-miR-2054
- hsa-miR-92b-3p
- hsa-miR-563
- hsa-miR-1184
- hsa-miR-367-3p
- hsa-miR-1263
- hsa-miR-3180-3p
- hsa-miR-98-5p
- hsa-miR-600
- hsa-miR-548o-3p
- hsa-miR-1323
- hsa-miR-200b-3p
- hsa-miR-148b-3p
- hsa-miR-580-3p
- hsa-miR-363-3p
- hsa-miR-484
- hsa-miR-548x-3p
- hsa-miR-194-3p
- hsa-miR-744-3p
- hsa-miR-203a-3p
- hsa-miR-3681-3p
- hsa-miR-548e-3p
- hsa-miR-152-3p
- hsa-miR-30e-3p
